# GO0050790 regulation of catalytic activity

Organism: Homo sapiens
Source: miEAA, miRWalk GO mature

microRNAs (14):
hsa-miR-27b-3p hsa-miR-185-5p hsa-miR-122-5p hsa-miR-16-5p hsa-miR-193b-3p hsa-miR-488-5p hsa-miR-124-3p hsa-let-7b-5p hsa-miR-155-5p hsa-miR-26b-5p hsa-miR-320a-3p hsa-miR-454-3p hsa-miR-26a-5p hsa-miR-92a-3p
